Organism: Xenopus tropicalis
Source: Gene Ontology annotations
Aspect: biological process
Evidence codes: IEA electronic annotation

Genes annotated directly (1):
- rbks (ribokinase): acts upstream of or within, IEA

Further genes annotated to more specific terms (169):
pm20d1, ndufs2, ndufs1, ndufv1, gpi, aldob, uqcrfs1, cox4i2, ndufv3, atg12, bpgm, idh1, ndufs7, agl, rb1cc1, gys2, mt-cyb, ndufa7, gbe1, cox4i1, mt-nd2, eno3, ndufv2, ndufa5, sdhc,
me1, LOC105948139, gys1, cox6cl, atp5me, cox7c, pygb, ndufa11, ndufb6, mt-co2, hkdc1, pgam1, dld, eno4, tpi1, ogdh, mtfr2, mdh1, ndufs8, taldo1, ndufa10, LOC105947067, atp5mf, hkdc1l, pygl,
cox7a1, ndufb3, coq10b, ndufa8, atp5f1b, cox5b.2, nnt, gapdh, pygm, phkg1, phkg2, sdha, mtfr1, uqcrb, mt-nd5, atg2b, dlst, idh3a, bloc1s1, wipi2, LOC100493823, aldh1l1, gyg1, mt-nd4l, mt-co3,
ndufaf1, mt-nd1, pdhx, phkb, fdx1, cox7a2, stbd1, dlat, pgls, cyc1, gyg2, fdx1l.2, uqcr11, h6pd, pfkp, shpk, pdha1, pfkm, rpe, LOC100490887, cox5b, ppp1r3c, ndufb8, idh2, gfod3,
pgd, wdr45b, gaa, cs, vax2, atg2a, phka1, mdh1b, mdh2, epm2a, sucla2, sdhaf2, mt-co1, sdhb, LOC100127750, lep, ndufc2, uqcrq, gck, aldh1l2, ogdhl, LOC100492955, pdhb, hk1, ugp2,
pgam2, fdx2, mt-nd4, etfdh, cox6a2, suclg2, cox6c, atg3, cycs, ndufs4, phka2l, mtnap1, aldoa, wdr45, fh, COX1, tkt, idh3b, uqcr10, aco2, cox7a2l, pklr, sdhd, cox5a, cox6a1,
cox7b, ndufb9, aldoc, wipi1, XB5730115, ndufs6, coq10a, uqcrh, pkm, eno1, idh3g, hk3, wdr93, rpia, pgk1, g6pd, suclg1, mtfr1l, atp5po

GO term: generation of precursor metabolites and energy
The chemical reactions and pathways resulting in the formation of precursor metabolites, substances from which energy is derived, and any process involved in the liberation of energy from these substances.
Identifier: GO:0006091
Parent terms: is a metabolic process
Child terms with annotated genes: glycolytic process (24); NADPH regeneration (15); pentose-phosphate shunt, non-oxidative branch (6); energy derivation by oxidation of organic compounds (148); electron transport chain (63)
